Phenotype: Potter facies
Species: Homo sapiens
Database: Human Phenotype Ontology gene annotations
Description: A facial appearance characteristic of a fetus or neonate due to oligohydramnios experienced in the womb, comprising ocular hypertelorism, low-set ears, receding chin, and flattening of the nose.
Identifier: HP:0002009
Parent terms: is a Facial shape deformation

Genes with this phenotype in their diseases (14):
- REN (renin): renal tubular dysgenesis of genetic origin (OMIM:267430)
- PAX2 (paired box 2): Renal hypoplasia, bilateral (ORPHA:97362, frequent)
- ITGA8 (integrin subunit alpha 8): renal hypodysplasia/aplasia 1 (OMIM:191830, 3/3)
- PBX1 (PBX homeobox 1): Renal hypoplasia, bilateral (ORPHA:97362, frequent)
- FGF20 (fibroblast growth factor 20): renal hypodysplasia/aplasia 2 (OMIM:615721, 1/1)
- ACE (angiotensin I converting enzyme): renal tubular dysgenesis of genetic origin (OMIM:267430)
- AGTR1 (angiotensin II receptor type 1): renal tubular dysgenesis of genetic origin (OMIM:267430)
- CEP55 (centrosomal protein 55): multinucleated neurons-anhydramnios-renal dysplasia-cerebellar hypoplasia-hydranencephaly syndrome (OMIM:236500)
- UBA1 (ubiquitin like modifier activating enzyme 1): Infantile-onset X-linked spinal muscular atrophy (ORPHA:1145, occasional)
- BNC2 (basonuclin zinc finger protein 2): Posterior urethral valve (ORPHA:93110, occasional)
- AGT (angiotensinogen): renal tubular dysgenesis of genetic origin (OMIM:267430)
- NPHP3 (nephrocystin 3): Renal-Hepatic-Pancreatic Dysplasia 1 (OMIM:208540)
- PKHD1 (PKHD1 ciliary IPT domain containing fibrocystin/polyductin): polycystic kidney disease 4 (OMIM:263200)
- GFRA1 (GDNF family receptor alpha 1): renal hypodysplasia/aplasia 4 (OMIM:619887, 1/1)
